microRNA set: regulation of cholesterol transport (GO:0032374)
Species: Mus musculus
Database: miEAA, GO Annotations indirect mature

microRNAs (8):
mmu-miR-149-5p, mmu-miR-15a-5p, mmu-miR-19b-3p, mmu-miR-3060-3p, mmu-miR-425-5p, mmu-miR-743a-3p, mmu-miR-743b-3p, mmu-miR-9-5p
